# E2F1 (E2F transcription factor 1) (part 1 of 8)

Organism: Homo sapiens
Source: UniBind robust binding sites
Method: ChIP-seq peaks with a well-placed motif match, within 1000 bases of a transcription start site; from most of the collection's experiments

Genes with a site, most supported first (20690):
KIF2C, DTL, INTS7, C1orf35, CSTF2T, NOLC1, RRM1, RPS13, KIF18A, METTL15, CSTF3, CSTF3-DT, RBM14, RBM14-RBM4, RPS29, ALDH6A1, LIN52, RMDN3, HAUS2, LRRC57, ENSG00000285942, CMC2, CENPN, ENSG00000286221, COPS3,
STRADA, XRCC1, PINLYP, NCAPH, SMPD4, MZT2B, SMPD4BP, MZT2A, SNX5, MGME1, NCAPH2, LMF2, EMC3, ENSG00000291224, FANCD2, ENSG00000291078, KIAA1143, KIF15, ACAD9, ACAD9-DT, TOPBP1, ENSG00000291042, SLBP, EXOSC9, E2F3,
ENSG00000289981, UBAP2, RN7SKP114, ENSG00000288949, MIRLET7A1HG, ZNF367, ATAD3B, CENPS, CENPS-CORT, AL139424.1, SPEN, SPEN-AS1, SRSF10, HMGN2, RCC1, IQCC, ENSG00000224066, CLSPN, USP1, SERBP1, CDC7, RBM15, RBM15-AS1, RPRD2, TPM3,
EXO1, ENSG00000288723, CDNF, HSPA14, MSANTD7, MASTL, YME1L1, HNRNPF, CDK1, SLF2, AL138762.1, SMC3, MKI67, WEE1, FAM111A, ATL3, COX8A, ENSG00000256100, SAC3D1, CDCA5, ZFPL1, NUMA1, LRRC51, LRTOMT, DLG2,
TMEM126B, CREBZF, CEP295, FAM76B, CEP57, FOXM1, RHNO1, USP5, MAGOHB, RECQL, GOLT1B, TUBA1B, ENSG00000258017, CBX5, HNRNPA1, ENSG00000289154, ESYT1, AC034102.6, TIMELESS, LEMD3, LOC124902953, MDM2, TBC1D15, RIC8B, ENSG00000257545,
VPS29, RAD9B, ENSG00000278993, ERP29, TMEM116, PXMP2, POLE, ENSG00000256632, RFC3, ALG5, RB1, RB1-DT, ENSG00000176124, DIAPH3, PARP2, AL355075.4, RPPH1, LRR1, POLE2, VCPKMT, TXNDC16, GPR137C, ACYP1, SIVA1, CDCA4,
OIP5-AS1, CTDSPL2, ENSG00000259595, CEP152, ENSG00000259700, PCLAF, ENSG00000259316, TIPIN, CLN6, ENSG00000260007, ARID3B, BLM, CRTC3-AS1, TTC23, LRRC28, RNPS1, ENSG00000260778, NFATC2IP, HIRIP3, INO80E, LOC112694756, GINS3, AC009118.2, CTCF, LOC100505942,
DDX19A, DDX19A-DT, DERL2, MIS12, AURKB, PSMC3IP, AC067852.5, TMUB2, ASB16-AS1, SRSF1, ENSG00000266086, FDXR, NUP85, MFSD11, SRSF2, TK1, AFMID, TYMS, ENSG00000176912, MEX3C, RTTN, LOC105372180, PTBP1, LINC01775, UHRF1,
RANBP3, RANBP3-DT, CDC37, MIR1181, CDKN2D, RAD23A, IER2, BRME1, CC2D1A, RFX1, AC022098.4, SNRPA, ACTMAP, SMG9, AC011466.1, IL4I1, POLD1, ZNF524, FIZ1, TMEM18, TMEM18-DT, RRM2, CENPO, PTRHD1, MSH6,
FANCL, AC007250.1, SNRPG, MAT2A, PARTICL, USP39, IWS1, MCM6, RIF1, PPIG, GORASP2, NOP58, PTMA, HJURP, SNRPB, PCNA, DSN1, TTI1, RPRD1B, MYBL2, ZNFX1, ZFAS1, SNORD12C, ENSG00000274760, ENSG00000277830,
YTHDF1, C21orf58, PCNT, LIMK2, YWHAH, GTPBP1, CENPM, RBSN, ENSG00000289750, CDC25A, CPOX, TPRA1, MCM2, IFT80, SMC4, RFC4, NCAPG, DCAF16, DHX15, RFC1, PDS5A, CENPC, HNRNPDL, ENOPH1, CCNA2,
MND1, NEIL3, ING2, ING2-DT, SKP2, LMBRD2, NADK2, NUP155, TTC33, CDC23, CDC25C, ZBED8, NPM1, MIR3912, MXD3, H2BC12, H2AC12, ZNF184, AL021918.5, H2BC16P, H2AC16, UQCC2, PIM1, GLO1, MCM3,
KIAA1586, PRIM2, CASP8AP2, MMS22L, MIR2113HG, MTRF1L, RPA3, UMAD1, ENSG00000283549, CBX3, HNRNPA2B1, PPIA, H2AZ2, H2AZ2-DT, RFC2, MCM7, AP4M1, POP7, RHEB, NCAPG2, RNU6-1276P, ESCO2, PBK, LOC100130612, MCM4,
PRKDC, PEX2, ENSG00000288756, DSCC1, ATAD2, MYC, CHRAC1, ENSG00000158169, DYNC2I2, LRRC8A, KYAT1, SMC1A, RIBC1, PABIR3, ATAD3A, MIB2, AL691432.2, HNRNPR, STMN1, MIR3917, ENSG00000289452, RPA2, KHDRBS1, TMEM39B, AL445248.1,
TSLIG1, RBBP4, S100PBP, YARS1, SNIP1, NFYC, CTPS1, TOE1, MUTYH, NASP, ENSG00000289407, RAD54L, STIL, CPT2, MRPL37, CYB5R5, PKN2, PKN2-AS1, ZNF644, TRMT13, SASS6, LOC101928718, ST7L, CAPZA1, RSBN1,
AL137856.1, DCLRE1B, AP4B1, TTF2, CD101-AS1, APH1A, CDC42SE1, GABPB2, ZNF687, ZNF687-AS1, SLC39A1, FLAD1, METTL25B, ISG20L2, MGST3, FIRRM, METTL18, UBE2T, ZNF672, MCM10, DCLRE1C, ZWINT, LOC124902546, MICU1, DNAJC9,
DNAJC9-AS1, COMTD1, RPP30, KIF11, NOC3L, HELLS, ARL3, SFXN2, PCGF6, SFR1, SHOC2, BBIP1, EDRF1, EDRF1-DT, AL158835.2, MRPL17, DENND2B, IPO7, NUCB2, HPS5, GTF2H1, E2F8, QSER1, PSMC3, PTPMT1,
FAM111B, ENSG00000289635, GANAB, STX5, STX5-DT, GPR137, CFL1, ANAPC15, ATG16L2, ENSG00000285693, FCHSD2, POLD3, CCDC83, ENSG00000279742, EED, ENSG00000288809, MED17, BUD13, BUD13-DT, HMBS, H2AX, CCDC15, CCDC15-DT, ENSG00000149557, STT3A,
CHEK1, ENSG00000288907, FOXRED1, SRPRA, VPS26B, NCAPD3, RAD52, FERRY3, RAD51AP1, ZNF384, ENSG00000289303, CDCA3, LPCAT3, WBP11, C12orf60, ETFBKMT, PPHLN1, RACGAP1, ESPL1, AAAS, SP1, PA2G4, HSD17B6, PRIM1, R3HDM2,
R3HDM2-DT, CDK4, MIRLET7IHG, AC048341.2, YEATS4, ATP2B1, ATP2B1-AS1, ENSG00000245904, TMPO, TMPO-AS1, SLC25A3, APAF1, IKBIP, WASHC3, UNG, MVK, MMAB, TCHP, ENSG00000286586, MPHOSPH9, MTRFR, ZNF268, CPAP, NUP58, AL590787.1,
RPL21, ENSG00000234772, ENSG00000275294, KATNAL1, HMGB1, AL353648.1, HSPH1, BRCA2, ZAR1L, EXOSC8, KBTBD6, KBTBD6-DT, AKAP11, LCP1, SUCLA2, NUDT15, FNDC3A, AL161421.1, CDADC1, ENSG00000288743, DLEU2, ENSG00000275559, ENSG00000276089, RNASEH2B, ENSG00000233672,
OBI1, TFDP1, CHAMP1, PABPN1, FBXO33, LOC105370460, FKBP3, SOCS4, WDHD1, PSMA3, MTHFD1, ENSG00000234911, ATP6V1D, EIF2S1, ZFP36L1, SRSF5, RPS6KA5, PAPOLA, ENSG00000260806, ZFYVE21, XRCC3, NIPA2, OIP5, NUSAP1, MAPDA,
LCMT2, SERF2, DUT, DUT-AS1, POLR2M, ICE2, RORA-AS1, PIAS1, COMMD4, AC105137.2, SCAPER, MORF4L1, FANCI, PRC1, UBE2I, AC120498.9, CRAMP1, IFT140, JPT2, CCNF, PAQR4, LINC01569, RMI2, LOC105371083, KNOP1,
IQCK, ERI2, KIF22, MAZ, AC009133.4, TAOK2, CD2BP2, ENSG00000260219, ZNF48, FUS, FHOD1, DDX19B, ADAT1, GINS2, CDT1, CDK10, LINC02166, FANCA, PRDM7, PELP1, PELP1-DT, ARRB2, DLG4, ELP5, CTDNEP1,
ZBTB4, ENSG00000181222, MPDU1, MPDU1-AS1, TMEM107, ENSG00000266824, TMEM11, TMEM11-DT, SPAG5, ENSG00000227543, RAD51D, CDC6, TOP2A, RAB5C, ENSG00000267261, ENSG00000267658, BRCA1, NBR2, KIF18B, ENSG00000267334, SPOP, PRR11, SKA2, DHX40, USP32,
METTL2A, KPNA2, SUMO2, SEC14L1, BIRC5, MCRIP1, ANAPC11, ALYREF, NDC80, METTL4, ZBTB14, CEP192, ENSG00000266969, RBBP8, AC090912.1, MIR4741, ATP5F1A, HAUS1, DYM, TXNL1, TIMM21, FBXO15, MADCAM1, TCF3, PLEKHJ1,
SF3A2, MIR6789, RFX2, DNMT1, RAVER1, AC114271.1, QTRT1, DHPS, ENSG00000285589, DCAF15, RAB8A, CHERP, AC008764.6, LSM4, CEP89, FAAP24, UBA2, LOC124904695, HAUS5, HAUS5-DT, U2AF1L4, ENSG00000188223, PSENEN, ENSG00000267120, WDR62,
THAP8, CATSPERG, HNRNPL, PLEKHG2, FBL, EGLN2, HNRNPUL1, PAFAH1B3, PRR19, ZNF180, PPP1R13L, POLR1G, SLC1A5, ARHGAP35, LIG1, ZSWIM9, TMEM143, SYNGR4, SNRNP70, RPS11, PTOV1, PTOV1-AS1, ATF5, NUP62, VRK3,
ZNF473, C19orf48P, ZNF766, UBE2S, ZNF417, ENSG00000269476, ZNF837, ITGB1BP1, CPSF3, YWHAQ, PUM2, LDAH, TRMT61B, SRBD1, TTC7A, MCFD2, MSH2, FOXN2, LOC105374593, XPO1, RAB1A, POLE4, TGOLN2, ENSG00000290110, ENSG00000204685,
ACTR1B, LOC124900516, SLC20A1, ENSG00000237753, WDR33, ARL6IP6, PRPF40A, HAT1, PMS1, ORMDL1, HSPE1, HSPD1, HSPE1-MOB4, CLK1, ABI2, NDUFS1, EEF1B2, XRCC5, USP37, CNOT9, NUCLEOLIN, LINC00471, ATG16L1, ANKMY1, DUSP28,
PPP1R7, PASK, ING5, ZCCHC3, CDC25B, APMAP, AL035661.2, GINS1, NANP, ZNF337-AS1, TTLL9, PHF20, RBL1, AL136172.1, PCIF1, AL162458.1, ADNP-AS1, VAPB, DIDO1, GID8, LTN1, SCAF4, DONSON, DGCR8, TRMT2A,
RANBP1, MYH9, MYH9-DT, L3MBTL2, ACO2, SNU13, C22orf46P, RAD18, OGG1, NR2C2, FGD5-AS1, DCAF1, WDR82, RPP14, HTD2, PCNP, GTPBP8, AC074044.1, HSPBAP1, HACD2, ENSG00000239523, UMPS, ENSG00000288713, RPN1, CNBP,
LOC105374101, STAG1, STAG1-DT, PLSCR1, HLTF, HLTF-AS1, TRIM59, TRIM59-IFT80, ECT2, TRA2B, RNF168, ZNF718, ATP5ME, MYL5, TMEM175, GAK, MAEA, NSD2, CPEB2-DT, OCIAD1, DCK, ANKRD17, ANKRD17-DT, HNRNPD, H2AZ1,
ENSG00000245322, CYP2U1-AS1, HADH, TIFA, ZGRF1, LARP7, MAD2L1, ENSG00000250938, ANXA5, PLK4, SMARCA5, ANAPC10, ABCE1, ENSG00000285713, LRBA, HPF1, HMGB2, ENSG00000288728, CENPU, LRP2BP, ANKRD37, SLC9A3-OT1, ENSG00000225138, BRD9, TRIP13,
DNAJC21, OXCT1, ENSG00000248668, FBXO4, DEPDC1B, ENSG00000287434, KIF2A, ENSG00000288643, IPO11, PPWD1, CENPK, SREK1, AC025442.1, MRPS27, CHD1, CEP120, ENSG00000289267, MATR3, RPS14, TFAP2A-AS2, SMIM13, RANBP9, NUP153, ENSG00000272269, DEK,
GMNN, H4C8, ENSG00000289447, H2BC15, H2AC15, HMGA1, SNRPC, TAF11, CNPY3, ENSG00000287825, ZNF451, KHDC1, EEF1A1, SYNCRIP, ENSG00000271793, SESN1, DSE, EPM2A, AL023806.1, PPIL4, FBXO5, AL080276.2, MRPL18, TCP1, PSMG3,
PSMG3-AS1, EIF3B, CDCA7L, KBTBD2, COA1, CCM2, CHCHD2, LINC03006, GUSB, MEPCE, SRRT, ING3, POT1, ENSG00000224897, CHCHD3, RNU6-92P, NUP205, LUC7L2, CASP2, ENSG00000231840, EZH2, XRCC2, AGPAT5, ENSG00000249898, DPYSL2,
ASH2L, TCEA1, RPS20, SNORD54, ENSG00000253603, YTHDF3, ENSG00000270673, MYBL1, LRRCC1, CCNE2, NDUFAF6, ZNF706, ENSG00000289653, AZIN1, ENSG00000253320, MED30, MTBP, MRPL13, NTAQ1, MROH1, NFX1, ARHGEF39, TOMM5, ENSG00000256966, SMC5,
ENSG00000268364, HNRNPK, RMI1, ZNF782, PGAP4, RNF20, INIP, PRPF4, CDC26, CNTRL, ARPC5L, SLC25A25, RNU6ATAC, RPS6KA3, SUV39H1, KANTR, APEX2, CENPI, PRPS1, PABIR2, TMEM187, EMD, ACAP3, PUSL1, SSU72,
MORN1, RER1, PEX10, ZBTB48, KLHL21, PHF13, CAMTA1, ENO1, ENO1-AS1, LINC02606, UBE4B, MFN2, AL096840.2, UBR4, EMC1-AS1, E2F2, PNRC2, SRRM1, DHDDS, WDTC1, ENSG00000224311, TMEM222, WASF2, FAM76A, AL020997.5,
STX12, AL020997.2, SRSF4, AK2, ADPRS, ZNF684, ENSG00000272145, ATP6V0B, ENSG00000285649, MAST2, NRDC, BTF3L4, TCEANC2, TMEM59, MIR4781, LINC02777, FGGY, ITGB3BP, EFCAB7, LRRC40, SRSF11, ANKRD13C, ANKRD13C-DT, SSX2IP, BCL10,
ENSG00000223653, KYAT3, RBMXL1, EVI5, MTF2, AL049796.1, CLCC1, DDX20, TRIM33, CD58, WARS2, WARS2-AS1, SF3B4, ANP32E, RNU2-17P, C1orf54, RN7SL600P, MCL1, LOC107985203, CHTOP, ENSG00000271853, AL162258.2, SNAPIN, AL358472.4, UBE2Q1,
PMVK, AL451085.1, FDPS, RUSC1, RUSC1-AS1, KHDC4, LMNA, PMF1, PMF1-BGLAP, IQGAP3, PIGM, NUF2, RGS5, LOC127814295, TADA1, DARS2, CENPL, CACYBP, LOC105371622, AXDND1, TOR1AIP1, AL353708.3, IER5, ENSG00000289589, DHX9,
ENSG00000287808, RGL1, ARPC5, NEK7, IPO9, IPO9-AS1, NUCKS1, C1orf74, HHAT, LINC00467, ENSG00000287033, PPP2R5A, LINC02608, AC092803.1, AC092803.4, H3-3A, ENSG00000272562, GUK1, IBA57, TRIM11, AL139288.1, CCSAP, NUP133, ENSG00000223635, TTC13,
ARV1, COX20, BX323046.2, HNRNPU, BX323046.1, DRC8, AHCTF1, ZNF692, ZNF692-DT, PGBD2, LARP4B, DHTKD1, MLLT10, SELENOOLP, ZNF438, KIF5B, CCDC7, ENSG00000286409, CTNNA3, HNRNPH3, RUFY2, DNA2, SLC25A16, SAR1A, PPIF,
TNKS2, TNKS2-DT, BTAF1, CPEB3, MARCHF5, CEP55, ARHGAP19, ARHGAP19-SLIT1, FRAT2, ENSG00000225850, PI4K2A, ZFYVE27, R3HCC1L, SLC25A28, ENSG00000260475, ERLIN1, CWF19L1, KAZALD1-DT, GBF1, TAF5, SMNDC1, NHLRC2, DCLRE1A, RAB11FIP2, CASC2,
MCMBP, BUB3, OAT, C10orf143, MTG1, NUP98, PGAP2, TRIM66, AKIP1, ZNF143, ZNF143-AS1, PSMA1, C11orf58, SAAL1, ENSG00000255254, LDHA, PRMT3, TCP11L1, CKAP5, LRP4-AS1, KBTBD4, NDUFS3, NUP160, SELENOH, ENSG00000254732,
LPXN, ZFP91, ENSG00000255073, PATL1, STX3, TMEM138, CYB561A3, CPSF7, SDHAF2, ENSG00000256591, TMEM258, FEN1, MIR611, HNRNPUL2, HNRNPUL2-BSCL2, TMEM179B, AP001160.3, NXF1, SLC3A2, RTN3, ARL2, ARL2-SNX15, MRPL49, FAU, POLA2,
ENSG00000285816, AP000944.6, RELA, RELA-DT, RNASEH2C, RAB1B, ENSG00000254762, SPTBN2, TOP6BL, RCE1, AIP, CDK2AP2, ENSG00000289343, ARAP1, STARD10, PGM2L1, AP001085.1, MIR548AL, SPCS2, XRRA1, DGAT2, DGAT2-DT, PAK1, INTS4, PICALM,
MRE11, ANKRD49, NPAT, ATM, C11orf65, SIK2, DIXDC1, TTC12, TTC12-DT, ZW10, KMT2A, HYOU1, C2CD2L, RNF26, HSPA8, AP000926.2, TIRAP-AS1, PRDM10, PRDM10-DT, ITFG2-AS1, TULP3, NCAPD2, MRPL51, COPS7A, ENSG00000288814,
C12orf57, RNU7-1, U47924.2, M6PR, ENSG00000214826, LOC374443, GPR19, APOLD1, EPS8, DERA, C2CD5, ENSG00000250166, KLHL42, MANSC4, IPO8, AC012673.1, ALG10, ZCRB1, SLC38A1, SLC38A2, RPAP3, ENSG00000257433, TMEM106C, ENSG00000279840, SENP1,
PFKM, CCNT1, DDX23, LMBR1L, TROAP, FMNL3, COX14, AC074032.1, CSRNP2, PCBP2, BLOC1S1, ENSG00000258311, ORMDL2, SARNP, CDK2, PMEL, AC025162.1, NABP2, CS, ENSG00000257303, PAN2, STAT2, SPRYD4, PTGES3, NEMP1,
SHMT2, AC137834.2, SAXO6, RAP1B, ENSG00000289173, CCT2, MIR3913-1, MIR3913-2, KRR1, RLIG1, BTG1, UBE2N, MRPL42, SNRPF, SNRPF-DT, NEDD1, TMEM263, TMEM263-DT, CORO1C, RFC5, MLEC, CAMKK2, RNF34, DIABLO, RSRC2,
KNTC1, ABCB9, OGFOD2, ENSG00000256028, SBNO1, SBNO1-AS1, MIR8072, DDX55, BRI3BP, RAN, AC137590.2, EP400P1, SKA3, MRPL57, PDS5B, PROSER1, NHLRC3, NAA16, TPT1, ENSG00000170919, MED4, CAB39L, CKAP2, CKAP2-DT, BORA,
MZT1, DIS3, PIBF1, GPR180, TEX30, ING1, ARHGEF7, AL353704.1, TUBGCP3, PIP4P1, PNP, SUPT16H, LOC107984643, RBM23, ENSG00000237054, HAUS4, MIR4707, ENSG00000280129, BCL2L2, NRL, PCK2, TM9SF1, ENSG00000288820, SDR39U1, ENSG00000258744,
ENSG00000151327, PPP2R3C, PRORP, ENSG00000258790, GEMIN2, MIS18BP1, ARF6, L2HGDH, DMAC2L, CDKN3, AP5M1, EXOC5, ESR2, AL161756.1, ARG2, RAD51B, SLC39A9, ERH, SIPA1L1, COQ6, FAM161B, DLST, ZC2HC1C, AC007686.3, IRF2BPL,
POMT2, GSTZ1, ENSG00000275198, PPP4R3A, TRIP11, SNHG10, GLRX5, CCNK, SETD3, CYP46A1, AL118558.3, ENSG00000289482, HSP90AA1, ENSG00000279140, TEDC1, MEIS2, TSLIG3B, SRP14, SRP14-DT, BMF, BUB1B, RAD51, RAD51-AS1, GCHFR, MGA,
EHD4, PLA2G4E-AS1, TP53BP1, ELL3, GABPB1, ENSG00000244879, GABPB1-IT1, TRPM7, LOC128092252, ENSG00000273674, MAPK6, MAPK6-DT, ARPP19, NEDD4, RAB8B, SNX1, CIAO2A, DENND4A, AAGAB, IQCH, RNU6-1, KIF23, KIF23-AS1, ENSG00000245750, PKM,
PPCDC, ENSG00000260483, LOC101929408, ETFA, ZFAND6, MESD, MEX3B, PDE8A, AEN, ABHD2, AC013565.3, POLG, POLG-DT, TICRR, UNC45A, RCCD1, ENSG00000258384, ENSG00000272888, CHD2, MIR3175, SNRPA1, SNRPA1-DT, NUBP2, SPSB3, RPS2,
ENSG00000255198, ENSG00000255513, SNORA78, ENSG00000215154, LOC652276, ENSG00000289281, ZNF200, ZNF263, CARHSP1, CARHSP1-DT, COQ7, COQ7-DT, CCP110, VPS35L, GPRC5B, THUMPD1, REXO5, LDAF1, DNAH3, PALB2, DCTN5, PLK1, RBBP6, LCMT1, LCMT1-AS1,
SGF29, AC020765.2, PAGR1, DCTPP1, ZNF688, AC002310.2, ENSG00000288983, RNF40, CFAP119, ZNF668, ARMC5, AC026471.1, SHCBP1, VPS35, ORC6, OGFOD1, NUDT21, CFAP20, ENSG00000260927, CNOT1, TK2, CKLF, CKLF-CMTM1, PDP2, ATP6V0D1,
ATP6V0D1-DT, ACD, PARD6A, THAP11, NUTF2, PDF, CYB5B, COG4, SF3B3, PSMD7, PSMD7-DT, TMEM170A, ENSG00000261717, ENSG00000291051, GAN, ENSG00000289067, C16orf95, C16orf95-DT, BANP, ZC3H18, ENSG00000289151, CHMP1A, SPATA33, GEMIN4, DBIL5P,
GLOD4, MRM3, MNT, ZZEF1, CYB5D2, ANKFY1, MINK1, RNF167, SLC25A11, ZNF232, ZNF232-AS1, GABARAP, WRAP53, TP53, CNTROB, TRAPPC1, PER1, MYH10, TTC19, ZSWIM7, NT5M, MED9, PEMT, AC020558.1, SMCR8,
TOP3A, B9D1, MAPK7, AKAP10, SPECC1, USP22, SUPT6H, SDF2, TRAF4, ATAD5, PSMD11, FBXL20, AC005288.1, IKZF3, EIF1, NKIRAS2, TUBG1, RETREG3, ENSG00000279602, HEXIM2, ENSG00000224505, ENSG00000233483, ENSG00000267278, CDC27, KPNB1,
KPNB1-DT, CDK5RAP3, NFE2L1, NFE2L1-DT, ATP5MC1, FAM117A, KAT7, MRPL27, EME1, BRIP1, GNA13, ARSG, VCF1, MTNAP1, SLC25A19, H3-3B, UNK, MIR4738, FBF1, USP36, CBX8, AC120024.1, CEP131, MAFG, LRRC45,
CENPX, FN3KRP, ENSG00000263063, TBCD, SMCHD1, CBX3P2, NDUFV2, ENSG00000265257, ENSG00000288939, MPPE1, AP001269.4, IMPA2, PRELID3A, PSMG2, CEP76, RNMT, MIMS1, SNRPD1, RNF138, MAPRE2, RPRD1A, ARK2N, MBD2, C18orf54, STARD6,
WDR7, LMAN1, PMAIP1, PHLPP1, VPS4B, BSG, ENSG00000267751, RPS15, REEP6, PCSK4, SGTA, FZR1, CHAF1A, CATSPERD, LONP1, KHSRP, SLC25A23, XAB2, PET100, ENSG00000268400, TIMM44, AC010336.8, RAB11B, RAB11B-AS1, KEAP1,
TMED1, C19orf38, SPC24, KANK2, PRKCSH, ODAD3, ZNF833P, ZNF44, TRIR, RNASEH2A, SYCE2, DAND5, ASF1B, ADGRL1-AS1, MED26, ENSG00000141979, MYO9B, HAUS8, OCEL1, GTPBP3, COLGALT1, KXD1, GATAD2A, DPY19L3, DPY19L3-DT,
TMEM147, TMEM147-AS1, ZNF567, ENSG00000225975, PSMD8, MAP4K1, EIF3K, ACTN4, SIRT2, NFKBIB, RPS16, ZNF45, ENSG00000267348, PPP1R37, FOSB, QPCTL, SNRPD2, SAE1, DBP, SEC1P, NUCB1, PPFIA3, PIH1D1, SCAF1, BCL2L12,
IRF3, PPP2R1A, ZNF83, ZNF611, KMT5C, AC020922.4, ZNF274, TRIM28, RN7SL525P, RPL23AP79, KLF11, SMC6, GEN1, UBXN2A, DNAJC27, DNAJC27-AS1, SELENOI, ADGRF3, CENPA, AGBL5, GTF3C2, GTF3C2-AS2, LCLAT1, MEMO1, STRN,
NDUFAF7, CEBPZ, SRSF7, GEMIN6, SOCS5, ENSG00000222005, CHAC2, PPP4R3B-DT, PPP4R3B, REL, REL-DT, LINC01829, ETAA1, ZNF638, SFXN5, ALMS1, ENSG00000285068, MTHFD2, AC073263.2, AUP1, HTRA2, SH2D6, IMMT, AC009309.1, CHMP3,
RNF103, FAHD2A, STARD7, SNRNP200, CNOT11, BUB1, LOC105373554, CKAP2L, SFT2D3, DARS1, DARS1-AS1, NR4A2, TTC21B, CDCA7, ATF2, MIR933, AC096649.1, HNRNPA3, AC079305.3, MIR4444-1, NFE2L2, AC079305.1, NUP35, NEMP2, NEMP2-DT,
NAB1, AC006460.2, NABP1, ENSG00000288900, BZW1, BZW1-AS1, TMEM237, AC007279.2, SUMO1, NBEAL1, CYP20A1, ENSG00000289294, METTL21A, FZD5, LANCL1, BARD1, ATIC, AAMP, PNKD, CTDSP1, BCS1L, ZNF142, TTLL4, COPS8, COPS8-DT,
HDAC4-AS1, DTYMK, DDRGK1, AP5S1, PANK2, ENSG00000229539, CDS2, TRMT6, MCM8, ENSG00000286235, SLX4IP, ZNF133, NXT1, ENSG00000234832, LINC01431, GZF1, ASXL1, E2F1, RALY, RALY-AS1, PIGU, ENSG00000235214, ERGIC3, SPAG4, RAB5IF,
SNHG17, DHX35, ENSG00000261431, AL023803.3, ZNF335, NCOA5, STAU1, DPM1, MOCS3, AURKA, CSTF1, STX16, STX16-NPEPL1, RTEL1-TNFRSF6B, RTEL1, TPD52L2, ENSG00000290226, GART, CHAF1B, DYRK1A, AP001437.1, AP001437.2, PSMG1, BRWD1, ENSG00000255568,
HMGN1, PKNOX1, GUSBP11, ENSG00000290440, HSCB, CHEK2, RHBDD3, EWSR1, MORC2, TUG1, PRR14L, HMGXB4, MCM5, FOXRED2, IFT27, ANKRD54, PLA2G6, DMC1, RPL3, SNORD43, ATF4, RBX1, EP300-AS1, PHF5A, RRP7A,
EFCAB6, EFCAB6-DT, SCO2, BRPF1, ATG7, DPH3, OXNAD1, TBC1D5, LOC105376975, KAT2B, NR1D2, STT3B, ENSG00000288926, MLH1, EPM2AIP1, OXSR1, SS18L2, SNRK, PTPN23, PTPN23-DT, ZNF589, CCDC51, TMA7, SLC26A6, WDR6,
IMPDH2, AC137630.3, QRICH1, GMPPB, MIR5787, RASSF1, RASSF1-AS1, POC1A, PHF7, BAP1, GNL3, PBRM1, RFT1, SELENOK, ENSG00000289063, TASOR, APPL1, HESX1, SLMAP, PROS1, ARL13B, CLDND1, CLDND1-AS1, TOMM70, LNP1,
CIP2A, DZIP3, NAA50, B4GALT4, COX17, POLQ, EAF2, IQCB1, SLC41A3, SLC41A3-AS1, HMCES, AC137695.3, ASTE1, NEK11, DNAJC13, ANAPC13, CEP63, DBR1, RASA2, ATP1B3, DIPK2A, HPS3, GMPS, SSR3, CCNL1,
ACTL6A, EIF4A2, AC112907.3, ENSG00000289385, PPP1R2, AC069213.1, DYNLT2B, TM4SF19-AS1, ENSG00000272741, FBXO45, WDR53, PIGX, CEP19, UVSSA, LETM1, NELFA, ACOX3, TRMT44, CPEB2, ZBED11, ENSG00000288606, PACRGL, PI4K2B, ANAPC4, RBPJ,
SMIM14, SMIM14-DT, N4BP2, ENSG00000205794, PAICS, PPAT, COX18, G3BP2, NUP54, ENSG00000286074, SEC31A, PPM1K, PPM1K-DT, SMARCAD1, SMARCAD1-DT, UBE2D3, ENSG00000246560, SLC9B1, SEC24D, AFG2A, NUDT6, JADE1, RAB33B, RAB33B-AS1, OTUD4,
FBXW7, MIR4453HG, MIR4453, NAF1, TMA16, SAP30-DT, AGA, CASP3, PRIMPOL, MED10, ENSG00000287031, RAD1, BRIX1, ANXA2R, ZBTB35, MCIDAS, GPBP1, ENSG00000289152, CENPH, ENSG00000280187, PTCD2, HEXB, AGGF1, ENSG00000285000, CCNH,
ENSG00000285190, TMEM161B, TMEM161B-DT, ARB2A, ARB2A-DT, SLF1, KIAA0825, AC025766.1, LOC100289230, MACIR, FBXL17, ENSG00000286503, WDR36, AC008572.1, DCP2, YTHDC2, TNFAIP8, SLC12A2, SLC12A2-DT, HINT1, RAPGEF6, PPP2CA, MIR3661, ENSG00000270177, ENSG00000272772,
DDX46, MACROH2A1, AC026691.1, HNRNPA0, ANKHD1, ANKHD1-DT, TMCO6, DIAPH1, ENSG00000228737, SLC36A1, RNF145, AC134043.2, MAT2B, DUSP1, BOD1, SFXN1, RNF44, GPRIN1, ZNF346, GRK6, HNRNPAB, ENSG00000289390, MAML1, MGAT1, ENSG00000280161,
LINC00847, HEIH, ZFP62, TRIM41, MIR4638, FARS2, LYRM4, BLOC1S5, BLOC1S5-TXNDC5, EEF1E1, LOC105374910, ENSG00000265818, MAK, CDKAL1, C6orf62, LINC02828, H4C3, CLIC1, PHF1, ZNF76, FKBP5, SRSF3, CCDC167, BYSL, MED20,
ENSG00000288721, CCND3, MAD2L1BP, GTPBP2, CDC5L, CD2AP, ENSG00000270761, CENPQ, MMUT, GCLC, PTP4A1, ZNF292, LOC124901355, ORC3, RARS2, MANEA, MANEA-DT, ASCC3, ENSG00000260000, MTRES1, CEP57L1, CDK19, HDAC2, ENSG00000228624, TSPYL4,
AHI1, AHI1-DT, HECA, VTA1, NMBR, LINC02901, WTAP, CHLSN, ZFAND2A, ZFAND2A-DT, NUDT1, MRM2, ENSG00000286192, BRAT1, RAC1, KDELR2, TRA2A, CYCS, ENSG00000288962, ZNRF2, GGCT, MATCAP2, ANLN, POLD2, OGDH,
PURB, AC004854.2, SEPTIN7P2, ENSG00000291208, FIGNL1, ENSG00000290114, LANCL2, CCT6P1, CCT6A2P, LOC100996437, BAZ1B, ABHD11, PHTF2, TMEM60, DMTF1, DMTF1-AS1, DBF4, SLC25A40, FZD1, CYP51A1, CYP51A1-AS1, PEX1, RBM48, LMTK2, ZNF789,
AGFG2, TRIM56, NAMPT, NAMPT-AS1, PNPLA8, IFRD1, LOC128031837, ENSG00000288640, ENSG00000004866, ST7-OT4, METTL2B, EXOC4, FMC1, FMC1-LUC7L2, AC083880.1, CUL1, AC005229.4, ZNF282, ABCF2, ABCF2-H2BK1, NOM1, ESYT2, PCM1, SLC25A37, TRIM35,
PTK2B, SARAF, AC044849.1, GINS4, IKBKB, IKBKB-DT, POMK, ARMC1, ENSG00000245910, TERF1, RMDN1, POLR2K, PABPC1, EIF3E, NUDCD1, ENY2, EIF3H, UTP23, DERL1, TBC1D31, AC083843.2, ENSG00000289405, PUF60, ENSG00000287222, ADCK5,
TONSL, ZNF34, ZNF250, PUM3, ENSG00000289552, UHRF2, NFIB, CCDC171, CNTLN, HAUS6, TZMP1, TOPORS, ENSG00000288684, NDUFB6, NUDT2, KIF24, FANCG, RNF38, MELK, ZBTB5, C9orf40, ENSG00000203321, VPS13A, VPS13A-AS1, SECISBP2,
IARS1, CENPP, NOL8, SLC71A2, TBC1D2, SMC2, RAD23B, TMEM245, FKBP15, SLC31A1, AL138895.1, CDK5RAP2, RPL35, ENSG00000229582, NAIF1, ZDHHC12, ENSG00000223478, NUP188, DOLK, MIGA2, NTMT1, EXOSC2, TTF1, SEC16A, C9orf163,
TMEM203, NDOR1, MOSPD2, FANCB, PIGA, CLTRN, ENSG00000285602, CA5BP1, RBBP7, PDHA1, ACOT9, CXorf58, APOO, EIF2S3, POLA1, DYNLT3, MED14, ENSG00000234636, DDX3X, UXT, UXT-AS1, EBP, ENSG00000286268, HDAC6, WDR45,
AL591212.1, SPIN4, NONO, ATRX, MAGT1, TAF9B, BTK, RPL36A, RPL36A-HNRNPH2, UPF3B, SLC25A14, PHF6, FMR1, FMR1-AS1, ENSG00000274086, HMGB3, TREX2, HAUS7, RPL10, AC245140.2, LAGE3, FUNDC2, LINC01409, ENSG00000291215, C1orf159,
CCNL2, MRPL20-AS1, SSU72-AS1, CDK11B, FO704657.1, NADK, WRAP73, C1orf174, LINC01134, ACOT7, AL031848.2, ENSG00000237436, CTNNBIP1, LZIC, NMNAT1, AL357140.2, PGD, PEX14, UBIAD1, AGTRAP, PRDM2, DDI2, ECE1, USP48, LINC00339,
LINC01635, ENSG00000289694, KDM1A, TEX46, GALE, CLIC4, RHCE, MACO1, AUNIP, AL033528.2, ARID1A, NUDC, GPR3, PPP1R8, ENSG00000286433, PHACTR4, TRNAU1AP, SNHG12, SNORA16A, TAF12, YTHDF2, ENSG00000289291, EPB41, MECR, PUM1,
SNRNP40, ZCCHC17, TXLNA, PHC2, ENSG00000233246, GNL2, AL513220.1, UTP11, PPIE, CAP1, PPT1, YBX1, ST3GAL3, ENSG00000236200, ERI3, TMEM53, ARMH1, RNU5E-6P, LINC01144, TESK2, ENSG00000288208, AKR1A1, GPBP1L1, KLHL27, PIK3R3,
CDKN2C, ENSG00000290102, CC2D1B, AL513218.2, ORC1, PRPF38A, MAGOH, MAGOH-DT, YIPF1, IFT25, LRRC42, PARS2, DHCR24, AC096536.2, ENSG00000233203, HSD52, ALG6, PGM1, MIER1, DEPDC1, DEPDC1-AS1, ACADM, ENSG00000230863, ZZZ3, TTLL7,
ODF2L, LRRC8B, AL596214.1, ZNF326, ENSG00000228175, TMED5, CCDC18, DR1, ENSG00000223745, BCAR3, MIR760, GCLM, ABCD3, AC118469.2, CDC14A, EXTL2, RNPC3, RNPC3-DT, PRMT6, AL356488.2, SCARNA2, PSMA5, AHCYL1, CEPT1, DRAM2,
INKA2, INKA2-AS1, SLC16A1, ENSG00000226419, PHTF1, CSDE1, ATP1A1, TENT5C, TENT5C-DT, PHGDH, POLR3C, RNF115, PEX11B, GNRHR2, PRKAB2, ENSG00000180867, AC242426.2, CHD1L, VPS45, ENSG00000285184, POGZ, TUFT1, AL365436.2, THEM4, CREB3L4,
ADAR, PYGO2, ENSG00000271380, ADAM15, EFNA4, EFNA4-EFNA3, SLC50A1, THBS3-AS1, MIR92B, GBA1, ARHGEF2, ARHGEF2-AS2, MEX3A, MIR9-1HG, TAGLN2, PFDN2, NIT1, PPOX, ENSG00000290115, AL356441.1, TMCO1, POU2F1, ENSG00000272205, CREG1, MPC2,
DCAF6, SFT2D2, SUCO, PRDX6, PRDX6-AS1, ZBTB37, GAS5, RABGAP1L, RABGAP1L-DT, COP1, ENSG00000236021, TOR3A, SOAT1, CEP350, AL353708.1, ENSG00000230124, NPL, TSEN15, IVNS1ABP, TPR, RO60, UCHL5, GLRX2, CDC73, C1orf53,
KIF14, DDX59, DDX59-AS1, TMEM9, CSRP1, CSRP1-AS1, RABIF, KLHL12, ADIPOR1, PPP1R15B, ENSG00000288934, SLC41A1, ENSG00000286619, DYRK3, DYRK3-AS1, RCOR3, NSL1, TATDN3, FLVCR1, FLVCR1-DT, CENPF, LYPLAL1, LYPLAL1-DT, BROX, AIDA,
DEGS1, NVL, LBR, SRP9, PYCR2, ENSG00000255835, LIN9, PARP1, ARF1, MRPL55, ABCB10, COG2, NTPCR, ENSG00000289057, IRF2BP2, RBM34, ENSG00000289114, B3GALNT2, MTR, ADSS2, ENSG00000272195, SCCPDH, ZNF670-ZNF695, ZNF670, WDR37,
IDI1, PITRM1, KLF6, ENSG00000288755, NET1, GDI2, AL596094.1, FBH1, ANKRD16, RBM17, PFKFB3, TAF3, USP6NL, USP6NL-AS1, PHYH, SEPHS1, ENSG00000289585, SUV39H2, ENSG00000272853, PTER, RSU1, LOC105376435, STAM, STAM-DT, ARL5B,
SKIDA1, DNAJC1, OTUD1, AL512603.2, PDSS1, ENSG00000279212, ABI1, ANKRD26, EPC1, ENSG00000233825, ITGB1, ITGB1-DT, CREM, ZNF25, ZNF25-DT, ZNF33A, ENSG00000290535, SEPTIN7P9, ZNF33B, LOC105378268, MARCHF8, ENSG00000226200, CCDC6, CCAR1, DDX50,
PPA1, LRRC20, EIF4EBP2, POFUT4, ENSG00000279689, ADK, ANXA11, KIF20B, AL157400.3, HECTD2, EXOC6, ENTPD1-AS1, FRAT1, RRP12, MMS19, UBTD1, AVPI1, COX15, CUTC, ENSG00000285932, LDB1, SLC68A1, ACTR1A, PDCD11, ATP5MK,
SLK, ENSG00000289744, LOC102724351, GSTO2, MIR4482, MXI1, CASP7, SHTN1, AC023283.1, CACUL1, EIF3A, ENSG00000289126, PRDX3, ATE1, ENSG00000226864, FAM24B, C10orf88B, AL731577.2, ENSG00000289280, PPP2R2D, RIC8A, SIRT3, PSMD13, DEAF1, TMEM80,
TALDO1, RPLP2, STIM1, STIM1-AS1, AC090587.2, MIR4687, FHIP1B, CNGA4, RRP8, ILK, AC091564.2, RPL27A, TMEM9B, ENSG00000254860, TMEM41B, RNF141, IRAG1-AS1, BMAL1, ENSG00000290083, BTBD10, AC021269.3, FAR1, ENSG00000256206, CYP2R1, PIK3C2A,
CCDC34, HIPK3, CAPRIN1, LOC101929918, PDHX, TTC17, AC087276.2, ATG13, HARBI1, ARFGAP2, MADD, CELF1, MTCH2, FNBP4, TIMM10, CLP1, ZDHHC5, AP000640.1, PRPF19, TMEM109, TMEM109-DT, FTH1, ENSG00000279491, EEF1G, ENSG00000289562,
TUT1, ENSG00000255508, MTA2, SNORD25, SNORD27, SNORD26, SNHG1, NAA40, SF1, CDC42BPG, ATG2A, ZNHIT2, AP003068.3, ENSG00000278952, FRMD8, MALAT1, LTBP3, EFEMP2, SART1, DPP3, ENSG00000255517, RBM4B, ANKRD13D, RAD9A, RPS6KB2,
NDUFV1, NDUFV1-DT, NUDT8, C11orf24, LOC105369363, DHCR7, DHCR7-DT, RELT, FAM168A, RAB6A, AP002770.1, C2CD3, PPME1, LIPT2, LIPT2-AS1, RPS3, SNORD15A, UVRAG, ENSG00000255507, THAP12, GVQW3, EMSY, EMSY-DT, ALG8, KCTD21-AS1
